# Isolated Microphthalmia with Cataract 2

Organism: Homo sapiens
Source: Rat Genome Database disease ontology annotations
Evidence codes: EXP inferred from experiment

Genes annotated directly (1):
- SIX6 (SIX homeobox 6): EXP from CTD

Identifier: DOID:9007101
Synonyms: MCOPCT2; microphthalmia and cataract 2; microphthalmia, cataract, and nystagmus
Parent terms: is a isolated microphthalmia; is a cataract; is a congenital nystagmus
